shigellosis
Homo sapiens, Harmonizome dataset DISEASES Text-mining Gene-Disease Association Evidence Scores

A primary bacterial infectious disease that results_in infection located_in epithelium of colon, has_material_basis_in Shigella boydii, has_material_basis_in Shigella dysenteriae, has_material_basis_in Shigella flexneri, or has_material_basis_in Shigella sonnei, which produce toxins that can attack the lining of the large intestine, causing swelling, ulcers on the intestinal wall, and bloody diarrhea. The bacteria are transmitted_by ingestion of food and water contaminated with feces. (Experimental Factor Ontology, EFO_0005585)

Set type: disease
Association: gene-disease associations from automated text-mining of biomedical literature
Measurement: association by text-mining

Genes (115):
- QTRT1 (queuine tRNA-ribosyltransferase catalytic subunit 1)
- WASL (WASP like actin nucleation promoting factor)
- SUMF2 (sulfatase modifying factor 2)
- CD79A (CD79a molecule)
- CD248 (CD248 molecule)
- CARD17P (caspase recruitment domain family member 17, pseudogene)
- IL1B (interleukin 1 beta)
- CASD1 (CAS1 domain sialic acid O acetyltransferase 1)
- VCL (vinculin)
- CTTN (cortactin)
- LTF (lactotransferrin)
- HIF3A (hypoxia inducible factor 3 subunit alpha)
- PTK2 (protein tyrosine kinase 2)
- CDC42 (cell division cycle 42)
- STX1A (syntaxin 1A)
- RAB10 (RAB10, member RAS oncogene family)
- TNF (tumor necrosis factor)
- IRAK4 (interleukin 1 receptor associated kinase 4)
- PDLIM2 (PDZ and LIM domain 2)
- PID1 (phosphotyrosine interaction domain containing 1)
- ST8SIA2 (ST8 alpha-N-acetyl-neuraminide alpha-2,8-sialyltransferase 2)
- CLDN11 (claudin 11)
- IFIT3 (interferon induced protein with tetratricopeptide repeats 3)
- UNC119 (unc-119 lipid binding chaperone)
- YJU2B (YJU2 splicing factor homolog B)
- CAMP (cathelicidin antimicrobial peptide)
- SETD2 (SET domain containing 2, histone lysine methyltransferase)
- CLPB (ClpB family mitochondrial disaggregase)
- PSD (pleckstrin and Sec7 domain containing)
- CRK (CRK proto-oncogene, adaptor protein)
- DUSP10 (dual specificity phosphatase 10)
- BRD3 (bromodomain containing 3)
- DEFB103A (defensin beta 103A)
- FDXR (ferredoxin reductase)
- ARHGAP35 (Rho GTPase activating protein 35)
- C1QTNF12 (C1q and TNF related 12)
- DEFB103B (defensin beta 103B)
- LTA (lymphotoxin alpha)
- MYD88 (MYD88 innate immune signal transduction adaptor)
- ADSL (adenylosuccinate lyase)
- VIL1 (villin 1)
- PGLYRP1 (peptidoglycan recognition protein 1)
- LRP5 (LDL receptor related protein 5)
- PLS3 (plastin 3)
- TLR2 (toll like receptor 2)
- DNAI1 (dynein axonemal intermediate chain 1)
- FBN2 (fibrillin 2)
- SRC (SRC proto-oncogene, non-receptor tyrosine kinase)
- ICAM3 (intercellular adhesion molecule 3)
- TSPO (translocator protein)
- DUSP5 (dual specificity phosphatase 5)
- POLB (DNA polymerase beta)
- GALE (UDP-galactose-4-epimerase)
- NLRC4 (NLR family CARD domain containing 4)
- SUMO3 (small ubiquitin like modifier 3)
- SPTAN1 (spectrin alpha, non-erythrocytic 1)
- PLCH2 (phospholipase C eta 2)
- SUMO2 (small ubiquitin like modifier 2)
- TMPO (thymopoietin)
- PHB2 (prohibitin 2)
- DUSP1 (dual specificity phosphatase 1)
- CXCL8 (C-X-C motif chemokine ligand 8)
- PXN (paxillin)
- PYY (peptide YY)
- FSCN1 (fascin actin-bundling protein 1)
- EHF (ETS homologous factor)
- MUC5B (mucin 5B, oligomeric mucus/gel-forming)
- MAD2L2 (mitotic arrest deficient 2 like 2)
- VIP (vasoactive intestinal peptide)
- TTR (transthyretin)
- IGLL5 (immunoglobulin lambda like polypeptide 5)
- EZR (ezrin)
- PIGR (polymeric immunoglobulin receptor)
- VIPR1 (vasoactive intestinal peptide receptor 1)
- CFL1 (cofilin 1)
- PPARGC1B (PPARG coactivator 1 beta)
- ZNF185 (zinc finger protein 185 with LIM domain)
- ARHGDIA (Rho GDP dissociation inhibitor alpha)
- CD4 (CD4 molecule)
- DNM2 (dynamin 2)
- CSN3 (casein kappa)
- ISG15 (ISG15 ubiquitin like modifier)
- DEFB1 (defensin beta 1)
- KIF1B (kinesin family member 1B)
- SETD1A (SET domain containing 1A, histone lysine methyltransferase)
- SELENBP1 (selenium binding protein 1)
- ITM2B (integral membrane protein 2B)
- RER1 (retention in endoplasmic reticulum sorting receptor 1)
- AK6 (adenylate kinase 6)
- NPS (neuropeptide S)
- IGHV4-39 (immunoglobulin heavy variable 4-39)
- MUC2 (mucin 2, oligomeric mucus/gel-forming)
- A2M (alpha-2-macroglobulin)
- IL2 (interleukin 2)
- CLEC3A (C-type lectin domain family 3 member A)
- PKN1 (protein kinase N1)
- CLEC2B (C-type lectin domain family 2 member B)
- NOS2 (nitric oxide synthase 2)
- APEH (acylaminoacyl-peptide hydrolase)
- NOD1 (nucleotide binding oligomerization domain containing 1)
- CHRFAM7A (CHRNA7 (exons 5-10) and FAM7A (exons A-E) fusion)
- CLEC10A (C-type lectin domain containing 10A)
- ALB (albumin)
- NONO (non-POU domain containing octamer binding)
- TAC1 (tachykinin precursor 1)
- RAC3 (Rac family small GTPase 3)
- NOS1 (nitric oxide synthase 1)
- RAC1 (Rac family small GTPase 1)
- MRAP (melanocortin 2 receptor accessory protein)
- LUM (lumican)
- RDX (radixin)
- TLR4 (toll like receptor 4)
- POR (cytochrome p450 oxidoreductase)
- BPI (bactericidal permeability increasing protein)
- MYLK (myosin light chain kinase)
